Hereditary Prostate Carcinoma
Homo sapiens, Harmonizome dataset DisGeNET Gene-Disease Associations

Link: https://www.disgenet.org/browser/0/1/0/C4722328
Set type: disease
Association: gene-disease associations curated from genetic association studies
Measurement: genetic association by data aggregation from genome-wide association and other genetic association studies

Genes (41):
- AMACR (alpha-methylacyl-CoA racemase)
- ARL11 (ARF like GTPase 11)
- BRCA1 (BRCA1 DNA repair associated)
- BRCA2 (BRCA2 DNA repair associated)
- BRIP1 (BRCA1 interacting DNA helicase 1)
- CBX4 (chromobox 4)
- CDH1 (cadherin 1)
- CDKN1B (cyclin dependent kinase inhibitor 1B)
- CHEK2 (checkpoint kinase 2)
- CT55 (cancer/testis antigen 55)
- CYP1B1 (cytochrome P450 family 1 subfamily B member 1)
- ELAC2 (elaC ribonuclease Z 2)
- HOXB13 (homeobox B13)
- KLF6 (KLF transcription factor 6)
- KLK2 (kallikrein related peptidase 2)
- KLK3 (kallikrein related peptidase 3)
- LGALS8 (galectin 8)
- LZTS1 (leucine zipper tumor suppressor 1)
- MLH1 (mutL homolog 1)
- MSMB (microseminoprotein beta)
- MSR1 (macrophage scavenger receptor 1)
- NBN (nibrin)
- NPEPPS (aminopeptidase puromycin sensitive)
- PALB2 (partner and localizer of BRCA2)
- PDSS2 (decaprenyl diphosphate synthase subunit 2)
- PINX1 (PIN2 (TERF1) interacting telomerase inhibitor 1)
- PKHD1 (PKHD1 ciliary IPT domain containing fibrocystin/polyductin)
- PLAG1 (PLAG1 zinc finger)
- PPM1D (protein phosphatase, Mg2+/Mn2+ dependent 1D)
- PPP2R2A (protein phosphatase 2 regulatory subunit Balpha)
- PROS1 (protein S)
- PSAT1 (phosphoserine aminotransferase 1)
- PTEN (phosphatase and tensin homolog)
- RASA1 (RAS p21 protein activator 1)
- RASA2 (RAS p21 protein activator 2)
- RGS8 (regulator of G protein signaling 8)
- RGSL1 (regulator of G protein signaling like 1)
- RNASEL (ribonuclease L)
- SPOP (speckle type BTB/POZ protein)
- SRD5A2 (steroid 5 alpha-reductase 2)
- TP53 (tumor protein p53)
